GO0030262 apoptotic nuclear change
Mus musculus, miEAA, miRWalk GO mature

microRNAs (2):
mmu-miR-124-3p, mmu-miR-297a-5p
